Organism: Rattus norvegicus
Source: Rat Genome Database disease ontology annotations
Evidence codes: ISO sequence orthology

Genes annotated directly (1):
- Erbb3 (erb-b2 receptor tyrosine kinase 3): ISO from OMIM; ISO from ClinVar PMID:25741868

Disease: neuronal intestinal dysplasia type A
An intestinal pseudo-obstruction that is characterized by congenital hypoplasia or aplasia of the sympathetic innervation of the intestine.
Identifier: DOID:0080679
Synonyms: NID A
Parent terms: is a intestinal pseudo-obstruction; is a Familial Visceral Neuropathy
